Organism: Homo sapiens
Source: Harmonizome dataset CTD Gene-Disease Associations (part 3 of 3)
Set type: disease
Association: gene-disease associations by manual literature curation
Measurement: association by literature curation

Genes, continued:
IRAG1 TEX2 FBXO28 NDUFB10 BCHE SERPINB5 HDAC2 EGLN1 LOXL2 PVALB GC MSMB COL14A1 CBX7 DNAJC10 AQP8 RAP1GAP RGS19 PIK3C2A ATP5MF JMJD1C UROD EPHB2 RHO PDE3B
COX8BP PDLIM3 CYTIP SELPLG NFE2L3 FNTB BCKDHA ASIC2 SLC12A2 ANXA6 PRKDC MPHOSPH9 SPATA18 KYAT3 NCOA5 CEMIP SEC14L4 ITSN2 RGS13 TCEA1 SOWAHC BRD7 MANSC1 TRIM26 MECR
PUM1 XPR1 SGMS2 JAM3 ACAD8 FGF6 RAD52 TCEAL1 LMBRD1 RRP12 DDX27 SMS MOGAT2 CALN1 QARS SCCPDH SOX3 ELF4 RNF11 HINT3 MRPL2 CAPRIN2 AMY2A CNOT7 APOLD1
VCPIP1 TSPAN1 PHF19 STUB1 HPS1 IGSF11 DPP8 CDC42EP3 XRCC4 RBM25 EBF1 BAG2 KDM5B CDC45 MATR3 AKT3 MCCC2 AKAP13 CHRNE RHOBTB3 RTKN PLEKHA6 GPM6A CSF3 ALPI
CXCL3 ANGPT2 CCR5 KLHL17 KATNBL1 TMX2 ZNF292 TTC38 KCTD2 VPREB3 SLC10A3 CEP20 LRTOMT ATP6V0E1 SNRPC REG3A DDHD2 CBX8 BUD13 DCLK3 GCOM1 ASTN1 POLDIP3 USP22 EMC4
STAP1 SENP3 HAUS6 USP20 ZNF25 KTI12 MON1A DYNLT2 TRMT11 ABCC12 STX18 CHRM1 XRCC3 EFEMP1 SLC5A1 MDK MIR211 SDR16C6P FER1L5 UBALD1 STYXL2 KRT36 ADAM19 DLX5 EXT1
WDR1 MGAT2 CPOX ARL4C PRPS1 LGALS7 CHD2 DTNA TJP3 H2BC5 RPL13A RIT1 TRIM63 LAMA4 TSPAN7 B3GAT1 SYT7 EPB41L3 CRYZL1 ADAP2 KLHL13 DOCK7 KCMF1 CTXN1 MIR155
WDR5 DOCK11 POLR3B LUC7L RARS1 EVA1A CERS5 DDX60 TRIP6 TSPAN33 DISC1 LPAR6 CEP70 STARD5 GNPTAB LDLRAD4 KIRREL1 DCAKD SLC66A1 KLHL23 G6PC3 HOXB9 DHTKD1 PLA2G15 RBM38
TP53INP2 ABCA7 PRSS35 SRP68 RAB2A PPP2R3A ARSG SUSD3 NUDT9 PEX16 FYRD1 LMO1 ATP6V1H FOXL2 SRPX2 GUCA1A SULT4A1 E2F6 ING2 IWS1 CSN2 RBM47 PBRM1 ARL8B DOK2
SPCS3 BTBD2 CSNK1A1 NCOR2 APC BGLAP LAMB2 NCOA7 FANCC KISS1 PARD3 DEK ARL4D DHRS9 IFI6 ADRM1 SIRT3 PRICKLE1 ST14 SLC2A9 CCKBR LAMP2 TLR3 PTGER4 PCNT
SPATA17 SEBOX ZMYND12 ENPP7 SLFN13 ZBTB21 LMBR1L SYT5 DENND2D SKA3 BPNT1 ZNF655 RAPGEF5 EEIG2 HIGD2A TBX2 PSMG1 PCDH17 B9D1 FRAT2 FBXL5 MRM3 MANBAL ZNF385A SLC27A6
PAQR6 PRKRA QSER1 RAD1 ZFYVE16 SETD1B LANCL1 DKK2 MIR200C NCK2 MLF2 DNAJA3 ATP8B2 COX11 BET1 CACNB2 CA7 NDUFA9 MYOM1 MFAP5 PROCA1 TRAFD1 CRMP1 ATPAF1 FRMD8
WTAP TNNT3 SLC35G1 GAK SRFBP1 PLIN3 ANKRD22 MRPL45 MIRLET7E MIR143 MEP1B SLC22A17 OAS3 ASPHD1 SLC25A16 LRP11 CDC37L1 PRR16 STK24 CLSTN3 GINS4 DPY19L3 STIMATE PCSK1N SF3B4
MLX CAPN7 AVPR1B LINGO2 ATRN SLC4A7 ITGB8 ANTXR1 POLD4 CSTA CAV3 TRAF5 HMGN2 ANKRD10 ATXN1 CAMP GOLGA4 PIK3CD POLR2A STIL MYOF PNPLA8 CD68 GJB2 CALB1
SRSF1 TDG SHANK2 GRK3 NTSR1 PFN1 FLOT1 NDUFAB1 AAAS SIDT2 HOXA10 GAS2L1 ATP10D MTPN SLC22A23 MBTD1 TMEFF1 H4C9 OTUB2 SLC6A11 GATAD2A SEH1L SPG7 TMEM107 AMFR
PPCS PSPC1 EXOSC5 MGAT5 GREM2 MMP17 CCDC90B TMEM39A MRPL23 TTC9 CDC73 SPEG IGHM CA13 RAB21 PNRC2 NT5C2 TNFAIP1 CEPT1 CORO1B CCT4 NOL8 MARCHF7 INTU PID1
LYST CTHRC1 UHMK1 RCOR1 EIF2B3 BLMH COL10A1 UBAP1 MTNR1A PTPRM MIP CGNL1 CREBZF NAV1 CREB3L1 ATP5PB HIVEP3 GPR88 MAGI2 SLC2A6 PAN2 GBP6 BAG1 GRM5 HTR3A
TMED2 CCR4 ZYX IL4R PTPRC MIR182 TIMM44 CIP2A SYT3 HOXA3 LRRC3 GLRB SLC4A3 RMDN1 SCARF1 ENTPD8 SPATA2 COX19 DNAJC14 FHDC1 MIR204 LPAR2 PLEKHH3 VPS37C SNX14
INTS2 LMBRD2 PEX26 GPRIN1 LRCH1 UNC13D SPINK4 PDE6B ELAVL4 THUMPD3 SERTAD3 ARAP1 COG4 CYP4V2 SLC41A1 DUSP18 FBXO25 TMEM192 TRIM31 ADCY10 SPATA13 KRIT1 LRP6 GALNS DDX24
UPF2 RASGRP2 CBX6 MCM8 HDAC7 APLNR DYNC1LI2 ATP6V0A2 H2AJ CHAC2 PDCD10 LRATD2 ARMCX2 DDX10 CD84 PTBP2 SIAE MAP4K1 HOXB6 DYRK3 FEM1B ITPA ARID5A NDUFB4 PBX3
UVRAG RAB24 SLCO4C1 SPRR1B RO60 DENND5A BCS1L SART1 SLC25A45 LRRC8D BNIP1 CHRND AKT1S1 SPOCK1 SLC6A18 CENPS ORC6 CABYR ARHGAP10 SH3BP2 L3MBTL3 TRIM32 COMMD3 MYH3 OST4
ILF3 KCNA5 EMB CHRNA2 PRKD1 ZNF787 IL2RG SON AJUBA ATP6V1D CDC7 CCR6 CES4A SLC49A3 S100B EHMT2 EEF1A2 NCOA4 BSCL2 PTGFR TRIM16 CD274 RECQL4 PTCH2 VPS13B
KCNA2 EHMT1 SLC6A20 PLCL1 TRAK1 TEAD4 EBPL FGFR1OP2 CCNDBP1 CKAP5 TMEM50B SLC6A14 TCEA2 RFX5 GOLT1B ZKSCAN1 MT1M KCNJ12 RBM8A DGKZ IDH3G DGKG CENPW HIC1 CHD7
NMNAT2 COQ7 MTHFS SNRNP25 SENP1 SAMM50 UBE2V2 GCSH GJB5 NME6 PDZD2 ELMO1 MUC2 TRIM14 MTDH HTT RCOR3 CDK5RAP2 SELENOS TNFSF13B RHOBTB2 GAPDHS SH3PXD2A POLR2F RANBP2
NUCB1 HSBP1 TNNC2 BANP CGA PDYN ENTPD7 MIR429 MIR96 SEC61A2 EPB41L1 LRRN4 CYTH2 NR6A1 DCP2 MAML1 HSPBP1 MTIF2 HOXD8 TMEM69 HOOK2 DGCR6 SV2C ZNRF2 ARHGAP25
CLASP1 ADAMTS12 GALNT17 MARVELD2 SGCE EMC8 CENPT MRPL22 MRO TTLL5 TTLL1 LRRC58 ZDHHC6 HMGXB4 TMEM141 FHIP2A NHP2 MDP1 CDX1 TRIT1 FARP2 SLC35A4 DDX31 MIOS CNNM4
ADCY5 PDP1 ADARB1 CNTF IL10RB MANF CCT6A COX7C CCR3 HBP1 COL11A1 ITGB3 DAPP1 SLC25A11 ITGAE CPEB1 CSNK1G1 OAZ1 WDR45 RCOR2 PURB GALNT15 PARPBP AMPD2 EYA4
CDKAL1 CCDC86 ECHDC2 RNF34 FAM110B ALPK2 RAB3A ROBO4 NPHP1 MEOX1 RPL18 PGP TRMT1 ZMPSTE24 SMC6 KIFAP3 STRN3 PHF14 EFNB3 SND1 SLC11A1 RECK SET RBM39 DPYSL4
OLFM1 TTN ABCF1 PPP3R1 SERTAD1 NFATC3 HDAC3 PRF1 CBLB FGL2 UBE2Q2 VMO1 ZW10 HDDC2 TRAPPC1 SNW1 TBC1D19 PALM CST7 GP2 GOLPH3L DNAJB14 MRPL39 SLC68A1 MIR181C
NPAS1 TTC36 GALNT4 KRT71 COLEC11 RELL2 CCDC116 CDK5RAP1 OSCP1 SLC35A2 PDS5A MAN2C1 SPG21 BOC TRNP1 EIF4EBP3 ARL6 TEAD3 TBC1D10A TIGD2 CAMKMT ACSF3 MIR10A FLVCR2 ANGEL2
ZNF385B LDAF1 MED9 MAST2 VPS50 GET3 DENND5B NUDT3 DHX57 USP21 HABP4 ERI1 SF3A2 TMEM9 WIPF3 STARD7 RNF183 USP45 PHACTR2 ADCY3 CPLX2 HMGB3 GNS EPHA7 AVIL
AP2B1 NIF3L1 SSR2 HNRNPC DCAF8 REST MTFR1 RSL1D1 NMT1 DDX39B FOXO4 COPB2 S100A3 STX2 MTA1 MTAP NDUFA1 SLC30A5 CRLS1 SMARCD2 CYP2A13 NUAK1 PARP9 MBD4 FYB1
SLC12A7 LAMTOR2 RNF144B PTGER3 GHRL RRAD LMOD2 FABP12 ZNF496 ZNF263 ZAN MISO1 PMEPA1 DICER1 IL16 CLINT1 CRADD CLSPN AGXT2 AMOTL2 ZHX2 BCKDK CDH8 TMEM45B IKZF1
NRXN3 ERC2 SLC30A7 SYCP3 QKI BACE2 MYO7A SRSF6 RAB11B IRF4 FOXC2 PLEKHA2 RTN1 KPNA1 JADE1 TRH ATP2B1 PECR PLD2 TGFB1I1 SLC7A7 NLRP3 RAB14 ARPC1B ABCC8
TNFRSF17 MACROD2 PDCL USP12 FOXP4 RFNG TRAPPC4 SLC45A4 TMEM130 FCHO2 AGGF1 SNHG8 PHKB DAZL MBOAT7 MRPS27 TM9SF4 ARL15 AGO4 DLG3 VTCN1 BLTP3A APOL3 SLCO1C1 ADAM23
KCTD9 TBL3 MED6 TOPORS HOXB5 OSBPL11 METTL21A DDX54 KRT75 GTPBP8 FBXW2 B3GALT1 PPP4R3A RAP2C RIPOR1 TNNI1 YOD1 THAP11 RAI2 COX4I2 TENT2 PWWP3B MMGT1 RABEP2 DTX1
DTX3 CCDC127 NAIP ARL8A MRPS31 ATP6AP1L TRIM39 RGMA CYFIP1 OR2L13 IFI27 TTPA SOX18 CDK7 GZMB HSD17B12 SLC6A4 VPS13A PDSS1 ADAM12 TESC ACTN2 PLLP AEBP1 PTRH1
BRWD1 KLHL7 ADNP GNG7 TCF21 EIF4E2 SP100 EPX TMEM45A TK2 LRIG3 RCN3 CPAP MC2R GNAL IGF2BP3 PNKD CCT8 GJB3 TMF1 SUV39H1 HEATR1 METRNL ZCCHC2 HECA
MBNL3 IL12RB2 NKX2-1 RPS13 RERG DVL1 SPATA20 RPL28 SEMA4A MUC5AC GCG HLA-B RGS1 FAIM2 GABRA6 KCNA3 SSRP1 MUC4 CHSY1 ANP32B RPL9 MCTP1 BLVRA BANF1 POLH
GALNT7 PPP5C NOVA1 CD2BP2 PATJ IRAK3 PCOLCE2 MYCBP EIF2AK4 GTF3C2 MPRIP RRAGD CUL1 PTP4A3 PGLYRP1 TRIOBP ITGA5 SERPINB3 HLA-F AGAP3 PHF7 KCTD20 ATP6V1E1 IL20RA HOGA1
TMEM108 MRPL40 DCAF12L1 FRS2 ALG9 EIF4E3 TBC1D20 EXOSC7 ITPKB SLC8A3 FAM117A CORIN PPP4R4 SLC2A10 GOPC PSMF1 COLQ NUDT19 TRIM47 HAPLN4 TLX2 DDN MAP7D1 SMARCD1 ADAMTS15
FGD5 GGNBP2 SIX4 SIX3 PAPLN TBP GGT6 ARF4 SGSM2 COG3 DENND3 CDKL3 WDR62 SNRNP35 TMPRSS4 MTFP1 CC2D1B FKBP9 TMEM65 ZFAND2B OMA1 VPS26A SOCS4 ERO1A MIR379
KCNJ9 ZDHHC19 ACOT6 UBXN11 RPS4Y2 TCTN3 IPPK PM20D1 BICRAL ADAMTS18 TLDC2 WIZ SPOPL TMEM237 GJD4 CIAO3 FBXL21P SEC22C TMCO4 LHCGR FNDC4 FGF5 CACNA1C PLIN1 NELL2
COL4A3 KDM1A PPAN IGSF1 SALL1 HCRT PSMD7 GGPS1 SAMHD1 CLK4 TRIM22 DLG5 KIF14 RPL37 INTS6 CPB2 WSB2 PNISR MATK NME3 FNTA SMARCA5 ING1 MARS1 PHLDB1
DLST RPL24 HTRA3 AHCYL1 TMOD1 CHAT TP73 ERGIC1 CHMP4C NPY2R PLA2G3 REG1A SERF2 RMND1 RILPL1 BCL2L12 IPMK FUT2 AGAP2 ABCB7 PCDH10 HSCB TMEM134 TMBIM6 SNAPC5
UBE2G2 DCAF6 PDXDC1 SLC7A9 RABIF EDF1 KLHL8 ARFGEF3 DMTN TBCK SUN2 FAM53B TNRC18 ZC3H3 EPN3 NDFIP1 SASS6 SCLT1 TCF15 NUDT21 LYPD6 GPR153 NAALAD2 NMNAT3 COQ6
TCFL5 GTPBP3 SGTA PCDH8 SLC30A9 OLIG3 PTGR3 ATXN2 RTN2 NDST2 AGMAT OGDHL NIPSNAP3A FGD6 NAPSA BTAF1 ATP13A1 GAPVD1 SLAMF9 NARS2 CNTFR DPY19L1 MMD2 RPF2 TBC1D7
GATA5 HS2ST1 LMTK1 ASPNAT LSM3 OTUD5 CTDSPL2 ADPRS LTB4R2 MTCH2 TIAL1 DNPH1 RAB27A SLC38A1 CNBP SRSF11 PCYT2 STK10 PLCG2 BRD8 OGFRL1 PTPRZ1 ARIH1 CD3G RASGRF1
PRPS2 SLC44A1 GABPA STK4 MNS1 RPLP1 NEAT1 PARP2 CCKAR SIX1 TNFRSF14 CDK9 PDE1A KDM4B AP1G1 TSEN2 SPRY1 H2AZ1 PXN VKORC1 SFTPC BLM MYB CDC37 JARID2
SH3GLB1 OSM YRDC PCP4 SCN3A CTNND2 KCNE2 ROBO2 TNFSF13 SCG2 SRI RBBP7 MT-CYB WNT2 NMI UBTF SLC25A27 FLNA RFLNA CHRNA10 MRPL54 RAB3GAP1 SAMSN1 HEMK2 MIR15B
PTGR2 ESYT1 EFCAB7 GRTP1 DENND4A RSAD1 CCL28 MOGS KLHL27 MEPCE GNPAT GTF3A KCNJ13 DISP1 PTPN9 TOMM7 EIF3M SLC19A3 DNAH8 AP3S2 MAST4 OLFML2A ANKH DHX30 ABCA2
OIT3 ACY3 S100A2 CPSF2 ETNK2 SH3RF3 CANT1 SENP5 SLC39A9 MTERF3 SNX3 EML1 LYVE1 LUC7L2 VEPH1 ZDHHC7 ZNF467 FBXL7 SLC26A5 COL4A4 PIGM OVGP1 MIR26B ARFGAP3 MRPL3
TRHDE TMCO1 C1QTNF3 RBM4B ARHGAP19 TMEM119 DLK2 CCHCR1 RHBDD1 KLK3 MIR296 UBE3D SLC24A5 SMIM1 RETREG3 L3HYPDH AKR1E2 SLC17A4 DLX3 IFFO2 RNF208 FBXO43 LRRIQ3 NOP14 RBM12B
LRRC61 NEUROG2 CEP97 DCUN1D2 KLF17 LRIT1 CCDC134 CFAP97 SHD GUF1 TPD52L1 SSTR2 UMPS EIF2AK2 GCNT3 USP9X MSRA UBE3A ROR1 KHK PALS2 NPTX2 MYO10 BACH2 SFXN4
UQCRFS1 TFEC CYP4F2 GTF2I USP7 MTF1 SPOCK2 USH1C GDF6 CHMP4B WNT6 PCNP RSPH9 LHPP PDXP KLHL14 SLC25A39 GPC2 NCOA6 HAND2 F13B UBA3 PWP2 RPGRIP1 AMH
HACL2 SNRNP200 MAD2L2 SH3GLB2 SORCS2 KLHL9 UBL5 TM7SF3 SHOX2 RSBN1 ZNF367 DTWD1 CMTM8 GNG3 TMEM150A VAPA ANKRD13C SLC24A2 PAFAH1B2 CCDC28B FGF16 KCNJ10 BRI3 NTNG2 GPR17
GPR176 PAIP2 COPB1 NELFA DEF6 POLR1A SOST PROM2 SNRNP70 CHML TERF1 SBF2 CAMSAP2 NUDCD1 CPSF1 PKN1 SYCE2 ARSJ MYCT1 NPRL3 IMP3 NOL6 OLIG1 SLC16A8 PAX2
FIP1L1 CTRC ADCYAP1R1 S100PBP RNF152 PEX7 SNX29 KCNG1 POLR2E RPL11 FAU SCN7A GOLPH3 ARMC10 TMEM117 PYROXD2 SYT13 RPL29 NSMCE4A TMEM106A MGAT4B FAM13B OPA1 PTPN13 PNLIP
HDGF CTCF GLRX3 GRK6 MATN2 MFN1 LRIG1 EFEMP2 FARSB CSNK1E GPI E2F5 PSME3 RPS5 SEC62 FDXR ADK PODXL PIMREG RIN2 AARS1 CSRNP1 RPL8 MPZL1 SPINT2
PITX2 MPZ SFTPD ABCF2 NME7 PDLIM5 NDUFS4 TOLLIP RAB32 RAB3B MSI2 MYO5B HIGD1C ADRA2A MUCL1 SPIN2B ZNRF4 MIR363 MIR574 MIR342 GFI1B MED31 ZNF552 ZNF800 CCDC17
STARD3NL CHST13 GATD3 WDR73 CACFD1 CEP72 GLTPD2 GALNT5 CACNG7 TPPP HMG20B ACTR8 CACNG1 PLEKHJ1 KBTBD6 DRC2 MBLAC2 KHNYN INTS13 ELAC1 FAM3D MOSPD3 WDR35 TCF20 RBMS2
PSPN TMEM50A AFDN-DT APOO PEDS1 ZNF536 AHI1 HERC1 COL17A1 COMP FIBIN TREH ATAD1 TMEM67 GLOD4 PRSS1 KLHL2 CERS6 NDUFA12 MAPK15 FUT1 MGAT3 TRPM2 SYTL5 INPP5E
CNST SYMPK RNASEL TBXT COPG2 RPL35 SLC30A6 RSPO3 LUC7L3 AKR1C2 POPDC1 KLRK1 CLTRN CDH4 HINT2 ING5 CASP14 C5 ASIC3 UBE2E1 SLC60A1 GGTA1P TPRA1 ROPN1L FAM13C
SAP30 TTC27 PPP1R13L GPC6 CTSF GABRR1 CEP350 CNPY2 ARHGAP20 WRN NLRP12 SLFN5 RASIP1 CLCN2 LIMD2 NPY5R NSMF MED27 FIG4 GFUS PPM1M BRMS1 ZMYM6 NOC3L GDPD3
H2BC4 SRF SLC22A11 LIMCH1 ALDH1L2 PRRX1 SLIT3 SPAG9 TUBG1 TUFT1 TRA2A CNTNAP2 PCCA PICALM USP1 NR5A1 MSR1 MT1E GRIA2 GATA2 CRABP1 RPL37A CRHR2 CALCRL KRT13
PIAS1 CD34 STEAP1 GTPBP2 TINF2 POC1A TRIM6 ATP10A UBE2R2 SLC13A4 CDC5L YTHDF2 SNHG12 ZNF217 STARD10 COL22A1 SPTLC1 VPS36 EXOC2 DERL2 MYL3 FNDC3A LARP4 BRI3BP KLHL28
CUBN RDH12 HAUS4 NAGA DCUN1D1 PPP1R1C DPAGT1 RHOF FUCA2 TRMT61A ELF2 PLEKHG3 PIGQ PEX6 HCN2 DYM KCNT1 BPHL MRPL30 FOXK2 CDC42BPB USP47 NUP35 KCNQ3 PARVB
PI4KB SCFD2 NSUN2 CREB3 IFT57 MAP4K5 STRN FLOT2 IKZF2 RAB3IP ENSA MDFIC SIRT5 TUBB1 SCAPER SAP30L SNRPE STXBP5 HPS3 MYO5C NCOA3 RAB27B F12 TACC1 INA
DDR2 PLEC PAK3 BBX BZW1 DAG1 CKLF MBNL1 MC5R AMELX CDK3 UPK1A KLHL11 NT5DC1 LIME1 TTC9B HM13 DPM2 CDHR5 ZNF7 MYF6 ZNHIT1 SYCN MMADHC MMP27
TTLL4 BRINP3 AMBRA1 TMEM245 CXXC1 FBXL8 CILP2 ARHGEF40 ZNF322 PLPPR4 FOXD2 FBXO44 GGACT TBC1D30 KDM1B NKAIN2 DDA1 USP19 PRAG1 VWA8 KDM8 DNAJC16 NOP2 SSH3 ZFYVE27
CIC HECTD4 EML3 CELF5 SMARCAD1 TPRKB ZDHHC12 SLC35A5 MBIP MVB12A GTF2IRD2 UNC5CL TUBGCP2 TUBGCP4 MLH1 HTR2C DSPP SLC26A11 CSGALNACT1 RLF OGFR NUP107 DONSON CITED1 POU4F2
TCAP CPXM1 CHST11 PIP CDK20 PCMT1 ATAD5 NOP53 DSN1 TP53BP2 SPIRE1 RND2 TMCC3 TM9SF2 PDCD6 ESCO1 WDFY1 USP32 ZC3H8 GALNT11 REEP1 SPTLC3 PGM5 KCTD5 MMACHC
GET1 SMARCB1 RHOD MS4A6A NKD2 MYO9B ANKRD44 DDX20 FMN2 TMEM63A EFNA4 FAM3C CLSTN2 NIBAN2 MCEE TSGA10 HOMER3 NXPH3 USP25 SPOCK3 WIPI2 RPL22L1 VPS41 PLEKHO2 AFDN
HEMK1 HCN3 PDE1B EID1 TOM1 DNMBP MRPL33 RNF144A TMEM116 METTL3 CYP4F3 ASB9 PIP5K1A PANK2 RCAN3 ARID1B SNHG32 ACTN4 CBX3 COCH SDHB TARDBP FXYD3 ATP1A3 LATS2
VAMP8 YARS1 HTR6 NDRG4 CLTC MYH11 HAS2 STRA6 NEIL3 HOPX EEF1D SYNE2 SYN2 ATXN3 TLR1 LAMA2 BST2 DPP7 SYT2 RSRC1 KLHDC3 CHP1 SPAST DCTN1 TTC14
LIN7C KRT6A CDH16 TMED4 CAMTA1 NRARP HEG1 UBL3 CCDC6 MRPS28 COL11A2 KANK4 FZD9 PTPA ERP27 RTN4RL1 NDUFAF4 RALB DENR C2CD2L ZFX MAP3K3 FBXL4 EPHB1 MYO1C
TPCN2 STK3 UBE2M SEC13 KRT20 RAB1A PRMT5 SLC33A1 CFL2 AIP DYNC2I2 LTBP3 PPIL4 CEMIP2 MOB3B NHSL1 MNAT1 OPCML PPM1H RBMS3 SH3BP4 TRPC1 NDEL1 BPNT2 CTNNA2
PMM2 ATL1 OSBPL10 TXNDC16 DR1 VEZF1 RUNDC3B SUZ12 ANKRD28 SYNCRIP UGT1A SYNGAP1 DLX2 DENND2A NLRC5 MIR107 A3GALT2 MIR497 FADS6 NAPRT HBZ TYRP1 CACNA1D GAN CHAMP1
RNF151 NSF C1QTNF7 GRIPAP1 ASB5 CLDN18 SFTPA1 FOXS1 MRGPRF CDIP1 PEX11G PYGO1 PLD6 PLGRKT RINT1 SLC4A1AP SFSWAP NAA20 ZFPL1 PTAR1 ABHD17B NR2E1 OXNAD1 LIN54 SNX18
PSD4 KAT2A MPP4 IKZF4 FOXJ3 ZNF697 GNPTG CA11 TSC22D4 BMP8A COLGALT2 CABLES2 TANGO2 DUS3L LYRM2 PIGZ KLF16 RTCB PCDHB16 BBS5 ZSWIM4 APMAP TMEM41A MRPL36 RECQL5
MED26 LPIN3 GRAMD1A CHCHD4 NAXD TLCD2 LRRC3B YIF1B GPATCH3 SPICE1 CNTRL WNT1 CDC42EP1 CDH23 USP36 NRM EME1 ZP3 TSPAN18 FOXG1 IRX1 NDUFB5 BPGM ARID3A AP1B1
LRRC8C PRR11 SLC12A8 DUSP13B SYT11 PPP3CC OSR1 CDK2AP1 PDHX MRPL16 HNRNPM DCAF7 WDR77 SEC11C MYCL AKAP8L PXK PLS1 MYRIP EYA1 MTHFD2L FTSJ1 INTS7 ZFAND6 SESTD1
SULT1A2 ZNF207 SEPTIN6 SOX6 CLNS1A ZIC3 CDC50A STX12 PPP1R12A PARK7 MAPK12 GABRA4 CDH3 GATA1 SERPINI1 RPL5 PFKFB4 C1R GNG11 CX3CR1 LY86 ZNF235 INCA1 CNR2 GUCY1A1
MSLN SCNN1B CXCR3 TRIB2 OXCT1 RPS6KA2 SYT4 KCNA4 ZNRF1 CEP170 TRPM6 MAPK8IP3 ARHGEF26 GYS1 NR2C2 RAB13 EGFL7 HLCS HABP2 PHTF1 SRD5A3 ADCY1 SIPA1L1 TPD52L2 MOBP
UBA1 EPG5 APBB1IP DVL2 GPBP1 LACTB RNF146 FGF4 CENPL STEAP2 CHD1 CDK19 PRPF40A ARHGEF12 RIPOR2 ZBTB43 NANOS1 SPINK5 CUL4B WDR36 SLC25A12 SMARCA1 KAT14 NDUFC2 RNMT
CSN3 SPAG4 NUTF2 RPL26 NIN DIP2A SRRM4 TGM4 SLC28A3 ABCG4 ASB16 CRISP2 MUC6 FOXD4 KCNG4 NICN1 OTOP1 RBM26 ALKBH1 CTC1 DXO CLRN3 SYNM KRT2 CPO
LAG3 FEM1A SIRAL2 TMEM127 ZNF550 KSR1 VPS11 SOX12 RXFP2 RRN3 PLEKHG4 RNF150 PTPRT SEMA3D L1TD1 LSM12 SCAMP4 ZNF444 OBSCN ZDHHC3 EEF1AKMT1 SLC35F5 RRP1 TRAPPC2 COPS6
CYS1 NAA25 ASAP2 NPAT C1QTNF12 NUFIP2 FBXO34 TMEM150C MCF2 RAP1GAP2 PCYT1B TPK1 KCTD11 MED23 GATAD2B UPF3A KANSL2 CCNYL1 SCAI KAT8 OTUD6B ARHGAP35 MARCHF1 GFOD2 SLC25A46
WDR82 CRTC3 ZZZ3 AASDHPPT TAF1A FASTKD1 ZPR1 SPRR2D CCDC137 HNRNPA3 FXYD5 SCNN1G TACSTD2 PPP1CA PPIA MS4A7 HDAC9 PARM1 CDX2 KRT80 TRHR COBLL1 MPHOSPH6 CDC42EP2 MCCC1
HPCA TEAD1 CSRNP2 PHF1 NPTN HOXD1 MIA2 NUP98 CLIC3 PEG10 PUS3 ATP6V1C2 POPDC3 SPIN4 PDE8A EPHB3 NRXN2 NMB SLC43A3 MFAP3L VAMP5 KMT2E BATF SNX9 GGCX
TUBE1 MBD3 RGS20 GINS3 TBC1D1 PRPF38B HEYL SP110 GPR37 AK5 BLCAP ARF1 CLIC1 PRKCH RANBP1 CA12 DNM1L RASGRP1 PINK1 FUT8 NF1 COL7A1 SCN2A TSPAN12 H1-3
FASTK ITM2A LHFPL2 S100A14 TTLL12 GAB2 IPO7 JPH1 STARD13 MGAT1 LAT2 SLC25A24 NUMB HAX1 EBI3 PRKX EXOC6 PLXNA3 B3GNT5 CIMAP1B COL16A1 NIP7 PPP1R9A PRICKLE2 DIXDC1
BABAM2 FGD1 LURAP1L RAB15 PSME2 SDCBP2 BZW2 FKBP3 CHST9 MAGEH1 INTS11 FANCM OCIAD1 ALOXE3 RPS23 SIGIRR ZSCAN12 CRYBB1 LZTR1 ANKLE1 PISD ACKR2 DSEL GMIP ALG14
NMRK1 DPY30 EXOC7 PRDM13 WDR90 DIMT1 ADAMTSL5 DNASE2 TNIP2 ADAM32 ZBTB5 RNF216 NVL MSGN1 USP44 PRRC1 SLC17A9 TMUB1 CRYBA4 TBC1D12 DHDDS TMEM161A GTF2F2 CCDC59 MIA3
DOHH ZFP64 AGBL2 INVS HMG20A COX10 ZBTB48 PDCD2L NXPH1 EPN1 DNAJC4 GZF1 PYCR2 SPRTN SLC18B1 GPSM3 CINP TNFRSF25 AGO2 SERBP1 AGO3 RPL7A XIST CD99L2 GNA11
NGB GABRE FNIP1 PLOD1 UBR4 CDCP1 NCK1 RPLP2 CD164 KCNAB2 PILRA UXS1 SMPX HIP1R DUSP9 TBCE DLGAP4 GALNTL5 RTF2 CHCHD3 TPPP2 MRPL17 CBX1 OS9 SPATA4
STAMBPL1 ATP6V0A1 SYTL2 PADI2 APCDD1 EVI5 PPP4R3B DEPDC1 ZNF689 BET1L KRT32 CALU CTF1 GSK3A SLC15A1 ZNF594 CLDN5 NPFF CACNA2D1 TSTD2 BTN2A2 DPPA4 ZPBP2 FAM178B EVI5L
VSTM2A THSD7B OPRM1 FKBP15 CTSO UBQLN2 NLRC4 LPO RNASE2 RPS6KA5 SCGB3A1 GKN1 UPK1B GGA3 TMEM255A FUBP3 TRMT44 MNDA MRPS17 CASTOR1 TSPYL1 NUMBL ABCB5 HERC3 NPY1R
SEC14L3 LAPTM4A THADA EBF2 PAQR4 MT1H MIR134 RPRD1B POLR1E LYPLA2 MRPL27 MYO1G MICAL2 LCORL ATG14 PDE6A LYRM1 SHC3 CCDC12 JAGN1 GLYCTK TAB3 FAM217B GDF2 CFC1
USP46 SPRYD4 ZYG11B MTCP1 RAB29 PREX2 TM2D2 GPATCH2L MRPS22 FEZF2 MTO1 CGB3 SREK1IP1 POLM SSH1 RPP21 TSFM ADAT1 MITD1 RBM6 CA1 MFF CPNE2 CELF4 HEATR6
CRTC2 IMMP1L CPNE7 ZDHHC16 TMIE ZBTB14 TMCO6 GPR180 CNOT1 AP3B1 NCLN FGFBP3 METTL8 COASY UTF1 STT3A TCOF1 TMC5 RAB6A SPART IGSF6 HERC5 CGRRF1 GNG2 PCF11
CCNO ANXA8 MMP19 NPEPPS CTDSPL MSRB1 CILK1 EZH1 PCDH9 NDUFA2 ATP9A ELAVL2 PLCB3 PGRMC2 TNPO1 POU2F2 TEP1 KIF5A MIR122 MECOM TLE3 PDE9A HTR1B ANKRD37 TREX1
TP63 RNASE1 STX11 ADSS2 SMARCC1 WWP1 NUDC EPHA5 THYN1 H2AZ2 GP1BB SCN3B PPFIBP2 ATP6V1C1 ZFR RTP4 HIPK3 LARP6 RUVBL2 MFAP2 CIITA GABRA5 EPC1 SEC23A PTPRA
PGC HEBP1 SPA17 RPL27 ANO1 CNP SEMA4D SCT PCDH7 MDH2 MACIR

Gene set: Hepatomegaly
Abnormally increased size of the liver. (Human Phenotype Ontology, HP_0002240)
Link: http://ctdbase.org/detail.go?type=disease&acc=MESH:D006529
